Gene set: MP_POLYURIA
Species: Mus musculus
Database: MSigDB 2026.2.Mm, Mammalian Phenotype Ontology
Description: increased volume of urine produced and excreted
Exact source: MP:0001762

Members (84):
- Ace (angiotensin I converting enzyme)
- Adamts1 (ADAM metallopeptidase with thrombospondin type 1 motif 1)
- Adcy6 (adenylate cyclase 6)
- Afmid (arylformamidase)
- Agt (angiotensinogen)
- Agtrap (angiotensin II, type I receptor-associated protein)
- Akr1b1 (aldo-keto reductase family 1 member B)
- Aprt (adenine phosphoribosyl transferase)
- Aqp2 (aquaporin 2)
- Aqp3 (aquaporin 3)
- Arhgdia (Rho GDP dissociation inhibitor alpha)
- Atp6v0a4 (ATPase, H+ transporting, lysosomal V0 subunit A4)
- Avp (arginine vasopressin)
- Avpr2 (arginine vasopressin receptor 2)
- Bbs10 (Bardet-Biedl syndrome 10)
- Bcat2 (branched chain aminotransferase 2, mitochondrial)
- Bsnd (barttin CLCNK type accessory beta subunit)
- Cd63 (CD63 antigen)
- Cdk4 (cyclin dependent kinase 4)
- Cep290 (centrosomal protein 290)
- Clcn5 (chloride channel, voltage-sensitive 5)
- Clcnka (chloride channel, voltage-sensitive Ka)
- Clcnkb (chloride channel, voltage-sensitive Kb)
- Cldn2 (claudin 2)
- Cln3 (CLN3 lysosomal/endosomal transmembrane protein, battenin)
- Cltrn (collectrin, amino acid transport regulator)
- Col4a1 (collagen, type IV, alpha 1)
- Col4a3 (collagen, type IV, alpha 3)
- Col4a4 (collagen, type IV, alpha 4)
- Ctsa (cathepsin A)
- Cyp11b2 (cytochrome P450, family 11, subfamily b, polypeptide 2)
- Drd2 (dopamine receptor D2)
- F2r (coagulation factor II thrombin receptor)
- Fbn1 (fibrillin 1)
- Fxyd4 (FXYD domain-containing ion transport regulator 4)
- Gcg (glucagon)
- Gdf15 (growth differentiation factor 15)
- Glis2 (GLIS family zinc finger 2)
- Gm26330 (predicted gene, 26330)
- Grn (granulin)
- Hnf1a (HNF1 homeobox A)
- Hprt1 (hypoxanthine phosphoribosyltransferase 1)
- Hsd11b2 (hydroxysteroid 11-beta dehydrogenase 2)
- Ins2 (insulin II)
- Insl5 (insulin-like 5)
- Irs2 (insulin receptor substrate 2)
- Kcnj1 (potassium inwardly-rectifying channel, subfamily J, member 1)
- Kcnj10 (potassium inwardly-rectifying channel, subfamily J, member 10)
- Kctd1 (potassium channel tetramerisation domain containing 1)
- Lep (leptin)
- Lepr (leptin receptor)
- Lin7c (lin-7 homolog C, crumbs cell polarity complex component)
- Mpv17 (MpV17 mitochondrial inner membrane protein)
- Mtss1 (MTSS I-BAR domain containing 1)
- Nedd4l (neural precursor cell expressed, developmentally down-regulated gene 4-like)
- Npr3 (natriuretic peptide receptor 3)
- Oit3 (oncoprotein induced transcript 3)
- Pik3c2a (phosphatidylinositol-4-phosphate 3-kinase catalytic subunit type 2 alpha)
- Psap (prosaposin)
- Pttg1 (pituitary tumor-transforming gene 1)
- Ren1 (renin 1 structural)
- Scarb2 (scavenger receptor class B, member 2)
- Scd1 (stearoyl-Coenzyme A desaturase 1)
- Sctr (secretin receptor)
- Scube3 (signal peptide, CUB domain, EGF-like 3)
- Slc12a1 (solute carrier family 12, member 1)
- Slc12a3 (solute carrier family 12, member 3)
- Slc14a1 (solute carrier family 14 (urea transporter), member 1)
- Slc14a2 (solute carrier family 14 (urea transporter), member 2)
- Slc16a10 (solute carrier family 16 (monocarboxylic acid transporters), member 10)
- Slc2a9 (solute carrier family 2 (facilitated glucose transporter), member 9)
- Slc38a2 (solute carrier family 38, member 2)
- Slc4a1 (solute carrier family 4 (anion exchanger), member 1)
- Slc4a11 (solute carrier family 4, sodium bicarbonate transporter-like, member 11)
- Slc4a5 (solute carrier family 4, sodium bicarbonate cotransporter, member 5)
- Slc5a2 (solute carrier family 5 (sodium/glucose cotransporter), member 2)
- Tfcp2l1 (transcription factor CP2-like 1)
- Trpv5 (transient receptor potential cation channel, subfamily V, member 5)
- Umod (uromodulin)
- Uox (urate oxidase)
- Upk2 (uroplakin 2)
- Vdr (vitamin D (1,25-dihydroxyvitamin D3) receptor)
- Wnk4 (WNK lysine deficient protein kinase 4)
- Wwtr1 (WW domain containing transcription regulator 1)
